Organism: Mus musculus
Source: Mouse Genome Informatics, Mammalian Phenotype annotations of single-gene genotypes

Genes whose perturbation gives this phenotype (17):
- Gimap1 (GTPase, IMAP family member 1): Gimap1<m1Btlr>/Gimap1<m1Btlr>
- Tnfrsf13c (tumor necrosis factor receptor superfamily, member 13c): Tnfrsf13c<tm1Msc>/Tnfrsf13c<tm1Msc> PMID:15294946
- Igh (immunoglobulin heavy chain complex): Igh<tm1.2Rsky>/Igh<tm1.2Rsky> PMID:17420268
- Ccdc171 (coiled-coil domain containing 171): Ccdc171<m1Anu>/Ccdc171<m1Anu>; Ccdc171<m1Anu>/Ccdc171<+>
- Vav1 (vav guanine nucleotide exchange factor 1): Vav1<m1Btlr>/Vav1<m1Btlr>
- Bcl3 (B cell leukemia/lymphoma 3): Bcl3<m2Btlr>/Bcl3<m2Btlr>
- Pax5 (paired box 5): Pax5<m4Btlr>/Pax5<m4Btlr>; Pax5<M5Btlr>/Pax5<M5Btlr>
- Lmbr1l (limb region 1 like): Lmbr1l<em1Btlr>/Lmbr1l<em1Btlr> PMID:31073040
- Ebf1 (early B cell factor 1): Ebf1<m1Btlr>/Ebf1<m1Btlr>; Ebf1<m2Btlr>/Ebf1<m2Btlr>; Ebf1<m6Btlr>/Ebf1<m6Btlr>
- Ighd (immunoglobulin heavy constant delta): Ighd<M1Btlr>/Ighd<M1Btlr>; Ighd<m2Btlr>/Ighd<m2Btlr>
- Lig4 (ligase IV, DNA, ATP-dependent): Lig4<m1Btlr>/Lig4<m1Btlr>
- Btk (Bruton agammaglobulinemia tyrosine kinase): Btk<vila>/Btk<vila>
- Cd40lg (CD40 ligand): Cd40lg<tm1Flv>/Cd40lg<tm1Flv> PMID:7882172
- Stk4 (serine/threonine kinase 4): Stk4<m1Btlr>/Stk4<m1Btlr>; Stk4<m2Btlr>/Stk4<m2Btlr>; Stk4<m4Btlr>/Stk4<m4Btlr>
- Trp53bp1 (transformation related protein 53 binding protein 1): Trp53bp1<m2Btlr>/Trp53bp1<m2Btlr>; Trp53bp1<m3Btlr>/Trp53bp1<m3Btlr>; Trp53bp1<m4Btlr>/Trp53bp1<m4Btlr>; 1 more
- Zfp318 (zinc finger protein 318): Zfp318<m1Anu>/Zfp318<m1Anu> PMID:24616512; Zfp318<m1Anu>/Zfp318<+> PMID:24616512; Zfp318<tm1Hhag>/Zfp318<tm1Hhag> PMID:24616512; 2 more
- Ptpn6 (protein tyrosine phosphatase, non-receptor type 6): Ptpn6<M5Btlr>/Ptpn6<M5Btlr>

Phenotype: decreased IgD level
less than normal immunoglobulin class D level
Identifier: MP:0002491
Synonyms: reduced IgD level
Parent terms: is a decreased immunoglobulin level; is a abnormal IgD level
